Organism: Mus musculus
Source: miEAA, miRWalk GO mature

microRNAs (29):
mmu-miR-106b-5p, mmu-miR-10a-5p, mmu-miR-124-3p, mmu-miR-136-5p, mmu-miR-140-5p, mmu-miR-146a-5p, mmu-miR-155-5p, mmu-miR-15a-5p, mmu-miR-16-5p, mmu-miR-17-5p, mmu-miR-181a-1-3p, mmu-miR-181a-5p, mmu-miR-181b-5p, mmu-miR-195a-5p, mmu-miR-210-3p, mmu-miR-21a-5p, mmu-miR-221-3p, mmu-miR-24-3p, mmu-miR-29b-3p, mmu-miR-30e-5p, mmu-miR-340-5p, mmu-miR-34a-5p, mmu-miR-34c-5p, mmu-miR-375-3p, mmu-miR-449a-5p,
mmu-miR-466h-5p, mmu-miR-497a-5p, mmu-miR-503-5p, mmu-miR-541-5p

microRNA set: GO0043029 t cell homeostasis
